Organism: Homo sapiens
Source: ChEA3 tissue library, liver
Content: genes co-expressed with the factor in samples of this tissue

Co-expressed genes (300):
OR2AT4, SYCP2L, SIGLEC6, ATP1B4, RP11-65B23.5, H2BC27P, MYBPC2, CFAP77, IL9R, MAS1LP1, NBAS, H2AC18, KIT, GAD1, H1-4, H1-3, LXN, CRYBA4, SLC25A21, TFRC, HPGDS, H1-2, TRIM67, ASIC4, KIF5A,
GCSAML, HBE1, SEPTIN14P12, ERFE, AKAP4, WSCD2, RHAG, H3C4, VWA5A, SPN, CELA2B, SACK1A, ANK1, IFNK, IGLV3-17, KBTBD8, PHF6, NTRK1, HBBP1, GUCY2F, KCNH2, SDHCP3, DPY19L2P1, SOFU1, BMP2K,
PRG2, H1-5, SPTB, PROKR1, EPB41, QTRT1P1, DPRXP1, SLC25A37, RSL24D1P8, KATNBL1P3, HMGB3P27, TAF4B, KREMEN1, RP11-549L6.2, H2BC14, OR10Z1, RP11-575G13.2, ATP5MGP7, ZNF175, RP11-474L11.5, WNK3, OR8G3, SPTA1, SNX18P7, RNF144A,
JARID2, RP11-107K17.2, ATP5MFP1, ITGA4, USP15, RP11-381E24.4, RP11-430C7.2, RP11-20B24.3, PPIP5K2, CELA2A, ZGRF1, NRSN1, CSNK1G2P1, ATP6V0A2, YAP1P1, UROS, SHLD2P2, RP11-506H20.2, RP11-432B6.1, ATP11B, KLHDC8A, LDB1, TANC1, RFESD, ITM2BP1,
RP11-454L9.2, RP11-673D15.9, UBAC1, USP24, ARL4A, HLTF, CENPE, ST8SIA6, COL6A5, ADD2, NUDT4, USP44, RP11-366I13.3, LMO2, GBGT1, OR2AT2P, PRG3, RAPGEF2, RP3-425C14.6, PISD, HES6, XK, RP11-1072C15.1, ANKRD18B, AC005477.1,
CLCN3, DNAJC6, PDIK1L, TAFA2, H2BC9, AGPAT5, AC004381.6, RP11-361F15.5, SLC25A14P1, RP11-673E1.3, RP13-228J13.6, ALS2, RPS17P1, DUTP2, MCM10, BRCA2, GPR52, OR7A1P, DCAF13P3, RP11-278C7.2, POLQ, ICAM4, NUDT4B, NUDT4P2, RPL39P26,
RPSAP13, CHRNG, MAS1L, PLCG2, AMMECR1, IARS1, RPL27P12, TAL1, RP11-95I19.1, RP11-32P22.1, FBXO5, NDUFA5P2, CPA3, HSPE1P13, KEL, H4C5, RP11-255A11.4, FAM53B, RP11-209D20.2, RP4-814D15.1, CPOX, GYPC, GAPDHP39, CCDC144CP, YOD1,
TNNI3, RP11-627K11.3, H2AC21, BLM, RP11-404O13.4, PLK4, RP11-293A21.2, TEX15, ORC1, EIF4EP1, SAMSN1, TMPO, AC002543.2, H2BC12, RAD1P2, H4C11, ZNF8-ERVK3-1, TPSAB1, HBG2, SPATA9, COL6A4P2, GAPVD1, TPSD1, ZNF850, RAG2,
AC073850.6, EPS15, EXOSC9, NCAPG, KNL1, RP11-381E24.1, SNRPGP18, DPY19L2, MFHAS1, ERMAP, WDHD1, RP11-177N22.2, RP11-224O19.4, CENPF, CCNA2, H2BC26, HBS1L, USP32, RP11-477E3.2, PIP5K1B, RP11-635N19.2, RIF1, CLCN4, ASPM, HK1,
DPPA2P1, LBR, CNRIP1, VRK1, DDX18P5, MTREX, DBF4, HAUS6, CD36, HMGB1P30, MIS18BP1, GALNT10, KLF4P1, KIF18A, DHX9, RBL1, KCTD9P1, ERI1, H2AC7, AC005730.2, BTRC, KIF15, DCUN1D1, STXBP5, RP11-203L2.3,
COX6CP13, AC002400.1, RP11-536P16.5, RP11-10L12.2, EXO1, CA8, TTK, AC002366.3, RP11-475E11.2, RP11-1017G21.3, RP11-177A2.5, CENPU, STAP1, RP11-812I20.2, KIF20B, DCP2, ESCO2, RP1-27C22.1, RPSAP22, LARS1, ZNF451, KIF11, GS1-165B14.2, ABCC4, RP11-539E17.3,
ISCA2P1, H3C11, RP11-95I19.2, AC064850.4, TRIM59, ARGFXP2, SLC39A8, KNTC1, GYPB, MTHFR, HMMR, LIN28B, RP11-481A20.10, RPL7AP10, RP11-613F22.6, RP11-12J10.3, MGAT3, EMID1, RP11-225N10.3, AUNIP, H4C14, HMGB2, CTD-2381F24.1, FUT1, TGS1

Transcription factor: GCM2 (GCM transcription factor 2)
